# BIOCARTA_ERK5_PATHWAY

Organism: Mus musculus
Source: MSigDB 2026.2.Mm, BioCarta pathways

Role of Erk5 in Neuronal Survival. Axons extend significant distances to innervate target tissues. At the site of innervation, target tissues release neurotrophins including NGF, BDNF and neurotrophin-3 that stimulate the survival of the associated neuron. Local signaling by activated Trk receptors at the synaptic terminus mediates some presynaptic neuronal responses to neurotrophins. Map kinase pathways activated by Trk receptor activate Erk1 and Erk2 at the terminus stimulating axonal growth, and PI3K activates AKT in the terminus as well. Activation of these kinases does not propagate a signal to the cell body though and does not induce a transcriptional response. This local signaling at the terminus or local signaling at the cell body appears distinct from the signaling pathway that transduces the survival signal from the target tissue. Retrograde axonal transport plays an essential role in neuronal survival induced by neurotrophins released at the target tissue. Failure of retrograde neurotrophin signaling may play a role in neurodegenerative conditions. The neuronal survival signal is initiated by binding of neurotrophins to Trk receptors in the presynaptic membrane, then travels back along the axon to the neuronal cell body. To transmit the signal back along the axon, activated Trk receptors are internalized through receptor-mediated endocytosis and receptor containing vesicles then rapidly travel back to the cell body along axonal microtubules. Several reports indicate that neurotrophins remain receptor-bound during the retrograde axonal transport to the cell body, but recently it was reported that retrograde transport of NGF was not required to induce neuronal survival. Once in the cell body, Trk receptors activate multiple pathways. A key pathway activated by Trk after retrograde transport involves Erk5, also called BMK1. Trk activates Mek5, which activates Erk5, inducing phosphorylation of the CREB and Mef2 transcription factors. Erk5 does not directly phosphorylate CREB, but translocates into the nucleus and phosphorylates the kinase Rsk, which phosphorylates CREB in turn. Both CREB and Mef2 induce a transcriptional program that contributes to neuronal survival. Local activation of Erk5 on the cell body does not appear to induce the same signaling system or neuronal survival, indicating that the retrograde transport is an essential part of the survival signaling system. Also, activation of Erk1 and Erk2 in the cell body can induce CREB activation and neuronal survival, but these kinases are not activated by neurotrophins applied to the axonal terminus. Another pathway activated by retrograde neurotrophin signaling though Erk5 is PI3 Kinase.

Members (14):
Pik3ca Pik3r1 Mapk3 Mapk1 Plcg1 Grb2 Shc1 Ntrk1 Creb1 Pik3cg Akt1 Mapk7 Rps6ka1 Hras
